# H3K27ac mammary epithelial cell hg19

Organism: Homo sapiens
Source: Enrichr library ENCODE Histone Modifications 2015
Set type: genes marked by a histone modification in a cell type, from ChIP-seq
Resource: http://genome.ucsc.edu/ENCODE/downloads.html

Genes (1999):
A2ML1, AARD, AASDHPPT, ABCB10, ABCB7, ABCC5, ABCD3, ABCF2, ABCG1, ABHD11, ABHD13, ABHD14B, ABL1, ABL2, ABLIM1, ABRACL, ABT1, ACAA2, ACACA, ACAD11, ACAD8, ACAD9, ACOT8, ACOX1, ACP1,
ACP2, ACP3, ACTRT3, ACVR2B, ACY1, ACY3, ADAM15, ADAT2, ADAT3, ADCK2, ADPGK, ADPRM, AFG3L2, AFMID, AGBL2, AGR2, AHCTF1, AHSA2P, AIFM1, AIFM2, AIP, AK9, AKR1B1, AKR1C3, AKR7A2,
AKT3, ALDH3A1, ALDH4A1, ALDOC, ALG12, ALG2, ALG3, ALG8, ALKBH4, ALKBH7, AMACR, AMN1, ANAPC1, ANAPC4, ANAPC7, ANKRA2, ANKRD18A, ANKRD22, ANKRD26, ANKRD37, ANKRD52, ANKRD54, ANKRD65, ANKS3, ANKZF1,
ANXA9, AP1AR, AP1G2, AP1M1, AP1M2, AP3B1, AP3S1, AP5Z1, APAF1, APBB2, APEH, ARAF, AREL1, ARFIP1, ARHGAP12, ARHGAP26, ARHGEF11, ARHGEF12, ARHGEF17, ARHGEF26, ARHGEF37, ARID2, ARID3B, ARL1, ARL14,
ARL2, ARL2-SNX15, ARL2BP, ARL6IP6, ARMC1, ARMC3, ARMC6, ARMC7, ARMCX4, ARSA, ARSD, ARSI, ARSK, ASB13, ASB7, ASCC2, ASCC3, ASH2L, ASPM, ASPSCR1, ASTE1, ATF6, ATG10, ATG12, ATG4C,
ATOSA, ATP13A1, ATP23, ATP5F1E, ATP6AP2, ATP6V1E1, ATP7A, ATP9B, ATRIP, ATRX, AUNIP, AUP1, AVL9, AVPI1, B9D1, B9D2, BANF2, BBS4, BCAS2, BCAT2, BCCIP, BCL10, BCL2L13, BCL3, BCO2,
BCS1L, BICRA, BLM, BLOC1S3, BMAL1, BMP2, BOLA3, BOLA3-DT, BORA, BORCS8, BORCS8-MEF2B, BRCA1, BRPF3, BSCL2, BSDC1, BTAF1, BTBD6, BTD, BTF3L4, BTN2A1, BTN3A1, BTN3A3, BUB1, C11ORF48, C11orf52,
C14orf93, C16orf46, C16orf86, C19orf25, C19orf33, C1orf174, C1orf226, C1orf53, C1R, C20orf96, C22orf23, C2CD2L, C2orf68, C5orf22, C6orf52, C8orf82, C9orf163, C9orf78, CA5B, CALCRL, CALM1, CALML3, CAMK4, CAMKMT, CAMTA2,
CAP2, CAPG, CAPS2, CAPZB, CARD16, CARD8-AS1, CASP8AP2, CAT, CATSPERE, CAVIN3, CBFA2T2, CBR1, CBY1, CCDC102A, CCDC110, CCDC138, CCDC15, CCDC174, CCDC180, CCDC191, CCDC24, CCDC28B, CCDC34, CCDC43, CCDC57,
CCDC82, CCDC87, CCDC9, CCNA1, CCNJL, CCNYL1, CCPG1, CCS, CCT7, CD200, CD24, CD2BP2, CD320, CD63, CD99P1, CDAN1, CDC14A, CDC20B, CDC23, CDC26, CDC42SE1, CDC42SE2, CDCA5, CDIN1, CDIPT,
CDK11A, CDK11B, CDK2AP1, CDK5RAP1, CDKN2AIP, CDON, CEACAM1, CEBPZ, CECR7, CEMP1, CENPA, CENPBD1P, CENPH, CENPK, CENPO, CEP131, CEP162, CEP170B, CEP70, CEP78, CEP83, CERS5, CETN2, CETN3, CFAP119,
CFAP126, CFAP210, CFAP299, CFAP43, CFAP44, CFAP68, CFAP97, CGAS, CHAC2, CHAF1A, CHCHD1, CHD8, CHERP, CHKB, CHKB-CPT1B, CHLSN, CHPF, CIAO1, CIAO3, CINP, CIPC, CISH, CIT, CLCA2, CLCA4,
CLCF1, CLCN3, CLCN6, CLCN7, CLDN23, CLEC2B, CLHC1, CLP1, CLPTM1L, CLTC, CMC1, CMSS1, CMYA5, CNNM2, CNOT8, CNP, CNST, CNTNAP3, COA1, COA7, COBLL1, COMMD4, COMMD6, COMMD8, COPB1,
COPE, COPG1, COPG2, COPS4, COPS6, COPS7A, COQ10A, COQ7, CORO1C, CORO2A, CORO7, CORO7-PAM16, COX11, COX20, COX5B, COXFA4, CPA6, CPAP, CPED1, CPLANE2, CPNE2, CPNE8, CPSF7, CRELD1, CRELD2,
CRPPA, CRYAB, CSF2, CSNK2A1, CSTF2, CSTF2T, CTDNEP1, CTDP1, CTF1, CTH, CTSC, CTU1, CUL9, CUTC, CUX1, CWC15, CWC22, CXADR, CYB561, CYB561D2, CYB5D1, CYB5D2, CYBC1, CYFIP1, CYP2U1,
CYP4F11, CYP4V2, CYREN, CYRIB, DAGLB, DAPK3, DAPP1, DCAF6, DCK, DCLRE1C, DCTD, DDHD1, DDX10, DDX12P, DDX23, DDX50, DDX51, DDX59, DEAF1, DECR2, DELE1, DENND2C, DENND4A, DEPDC1B, DEPDC5,
DEPP1, DERL2, DGCR6L, DGKE, DHCR7, DHX29, DHX57, DIDO1, DIPK1A, DIS3, DIS3L, DLEC1, DLL1, DMAC1, DMAC2L, DMAP1, DMXL2, DNAAF9, DNAH12, DNAH6, DNAH7, DNAI3, DNAI7, DNAJA3, DNAJB5,
DNAJB9, DNAJC10, DNAJC17, DNAJC18, DNAJC28, DNAL1, DNALI1, DNASE1L1, DNASE2, DOCK8, DOLK, DPAGT1, DPCD, DPH5, DPM1, DPY19L4, DRC1, DROSHA, DSC3, DSCC1, DTX3L, DTYMK, DUS2, DUSP18, DUSP19,
DYM, DYNC2I1, DYNC2I2, DYNLRB2, DYSF, DZIP3, E2F2, EBPL, ECD, ECE1, ECHDC3, ECI1, ECSIT, EDC3, EDEM2, EDEM3, EDF1, EDRF1, EEF1AKMT2, EFCAB6, EFHD1, EGLN3, EID3, EIF2AK3, EIF2S3,
EIF3D, EIF3I, EIF3J, EIF3L, EIF4EBP3, EIF4ENIF1, ELAVL2, ELMO2, ELMO3, ELMOD3, ELOB, ELOVL1, ELOVL7, ELP4, EMC4, EMC7, EMD, EML5, ENDOD1, ENDOG, ENDOV, ENGASE, ENOX2, EPSTI1, ERCC6,
ERG28, ERICH6, ERMARD, ERP29, ERP44, ERV3-1, ERVK13-1, ESRP1, ESRP2, ESYT1, ETFRF1, EVI2B, EXOC1, EXOC3-AS1, EXOSC1, FABP5P3, FAF2, FAHD2A, FAM114A2, FAM135A, FAM13C, FAM149B1, FAM151B, FAM156A, FAM161B,
FAM167A, FAM193A, FAM216A, FAM229B, FAM234B, FAM3A, FAM86C1P, FAM86DP, FAM91A1, FANCD2, FAXC, FBXL18, FBXL8, FBXO16, FBXO21, FBXO33, FBXO45, FBXW9, FCF1, FCSK, FDPSP2, FEN1, FGF14-IT1, FHAD1, FHIP1A,
FHIP1B, FHIT, FIG4, FIGN, FIGNL1, FKBP11, FKTN, FLACC1, FLJ30679, FLJ35024, FLJ37035, FLJ40852, FLVCR1, FMO4, FMO5, FNDC4, FOXN2, FPGT, FPGT-TNNI3K, FRMD4B, FRY, FSAF1, FTO, FUBP3, FUT2BP,
FZD1, FZD5, G6PD, GAB1, GABPB1-IT1, GABPB2, GADD45B, GARIN5A, GATD3, GDAP1, GDNF, GFER, GFOD2, GFUS, GGCX, GGH, GID8, GJB2, GJB5, GLCE, GLMN, GLOD4, GLYCTK, GLYR1, GMCL1,
GMDS, GMPPA, GMPR2, GNA13, GNB1L, GNPAT, GNPDA1, GNPNAT1, GNS, GOLGA2, GOLGA3, GOLGA5, GOLGA8A, GOLM2, GOT1, GPAM, GPATCH4, GPER1, GPR39, GPR87, GPRASP3, GPX1, GRB14, GRHPR, GRIPAP1,
GRK6, GRPEL1, GRWD1, GSTT1, GTF2F1, GTF2H1, GTF3C1, GTPBP10, GYS1, H2AC15, H2AC17, H2AC20, H2AC25, H2AZ2, H2BC18, H2BC8, H4C8, H4C9, HACD1, HACD3, HACL1, HARS1, HARS2, HASPIN, HAUS5,
HAX1, HBP1, HCFC2, HCG11, HCG25, HCN3, HDAC1, HDAC3, HDAC6, HDHD2, HECTD2, HECTD4, HELLS, HEMK1, HERPUD2, HEXA, HEXA-AS1, HEXD, HIF1AN, HIGD2B, HILPDA, HIRA, HLA-H, HLA-L, HMGB2,
HNRNPA1, HNRNPA1L2, HNRNPA1P10, HNRNPUL2, HNRNPUL2-BSCL2, HOMEZ, HOXC9, HP1BP3, HPSE, HRH1, HS2ST1, HS3ST1, HSD17B11, HSD17B2, HSD17B7P2, HSD52, HSPA13, HSPA1L, HSPA4, HSPA6, HTR7P1, IARS1, IBTK, ICE1, IDH3G,
IFI27L2, IFIH1, IFIT1, IFIT5, IFT172, IFT22, IFT56, IGFBP7, IK, IL11RA, IL12A, IL13RA1, IL17RC, IL32, IMMP1L, INAVA, ING2, ING3, ING4, INO80, INPP4B, INTS4, INTU, IPO13, IPO8,
IPPK, IQCC, IRAK4, IRF2BP1, IRGQ, IRX3, IRX5, ISCA1, ISG15, ISG20L2, IST1, ISY1, ISY1-RAB43, ITFG1, ITGA10, ITGA5, ITGB1BP1, ITGBL1, IVD, IWS1, JADE2, JAK2, JMJD6, JPX, KAT6B,
KAT7, KATNAL2, KATNB1, KCNAB2, KCNN4, KCTD13, KCTD5, KIAA1586, KIF6, KIF9, KIFBP, KLC1, KLC2, KLC4, KLHDC4, KLHL18, KLHL3, KLHL4, KLK7, KLK8, KNOP1, KNTC1, KPTN, KRT8, KRT80,
KRTAP27-1, KSR1, L2HGDH, LACC1, LAMTOR4, LARS2, LDHA, LGALS3, LGALS3BP, LGALS8-AS1, LGALSL, LHPP, LIF, LIG1, LIN52, LIN7C, LINC00113, LINC00173, LINC00471, LINC01433, LINC01546, LINC01600, LINC02872, LIPT1, LIPT2,
LLPH, LNPEP, LOC100009676, LOC100129046, LOC100130557, LOC100130987, LOC100130992, LOC100131347, LOC100132352, LOC100132707, LOC100132891, LOC100133612, LOC100133957, LOC100134713, LOC100144603, LOC100287015, LOC100287314, LOC100288069, LOC100288077, LOC100288432, LOC100289495, LOC100289511, LOC100294362, LOC100499227, LOC100499484,
LOC100505478, LOC100505549, LOC100505633, LOC100505648, LOC100505666, LOC100505678, LOC100505681, LOC100505687, LOC100505702, LOC100505715, LOC100505854, LOC100505933, LOC100506233, LOC100506686, LOC100506844, LOC100506895, LOC100506994, LOC100507086, LOC100507156, LOC100507250, LOC100507462, LOC100507564, LOC100652739, LOC148413, LOC152742,
LOC201651, LOC220729, LOC283050, LOC283481, LOC284023, LOC284837, LOC285074, LOC285501, LOC285540, LOC285629, LOC286190, LOC340037, LOC344967, LOC386758, LOC387723, LOC388906, LOC400657, LOC400752, LOC439994, LOC440288, LOC441242, LOC642846, LOC643650, LOC643770, LOC646762,
LOC654342, LOC728024, LOC728084, LOC728323, LOC728723, LOC728730, LOC729852, LOC92249, LPGAT1, LPIN3, LPP, LPP-AS2, LRATD1, LRFN3, LRGUK, LRIF1, LRPPRC, LRRC1, LRRC14, LRRC20, LRRC42, LRRC56, LRRC58, LRRC8B, LRRIQ3,
LRWD1, LSM11, LSM3, LSR, LTAP1, LTV1, LY6K, LYAR, LYPD3, LYRM2, LYRM4, LYRM7, MACC1, MADD, MAGOH, MAK16, MAN1A1, MANF, MAP1LC3B2, MAP2K7, MAP3K13, MAP3K7, MAPK8IP3, MAPKAPK3, MARCHF3,
MAU2, MCC, MCEE, MCM10, MCM5, MCM8, MCPH1, MCRS1, MDH2, MDN1, MDP1, MEA1, MED11, MED12, MED16, MED24, MED25, MED28, MED6, MED7, MEGF9, METTL1, METTL13, METTL18, METTL21A,
METTL22, METTL23, METTL25, METTL26, METTL27, MFAP2, MFAP3, MFSD11, MGC16275, MGC16703, MIB2, MICALL2, MIMS1, MINDY4, MIPOL1, MIR1181, MIR1204, MIR155, MIR210HG, MIR3115, MIR3165, MIR3184, MIR3189, MIR3190, MIR3649,
MIR3655, MIR3978, MIR423, MIR4276, MIR4469, MIR4503, MIR4645, MIR4651, MIR4664, MIR4687, MIR4734, MIR4738, MIR4754, MIR548AD, MIR574, MIR636, MIR646HG, MIR647, MIR658, MIR760, MIR762, MIRLET7I, MISO1, MLF1, MLLT11,
MMAA, MMP8, MMS22L, MN1, MNMIP1, MNS1, MOCOS, MOCS2, MOGS, MON1A, MON1B, MORN2, MOSPD2, MPHOSPH10, MPP4, MPST, MPZL3, MRE11, MRM3, MRNIP, MRPL1, MRPL10, MRPL11, MRPL12, MRPL2,
MRPL20, MRPL39, MRPL43, MRPL44, MRPL46, MRPL47, MRPL50, MRPL55, MRPS12, MRPS15, MRPS16, MRPS18A, MRPS21, MRPS23, MRPS7, MRTFB, MRTO4, MSC, MSH6, MSX2, MT1F, MT1X, MTERF1, MTERF2, MTFR2,
MTG2, MTHFD2L, MTHFR, MTHFSD, MTIF2, MTRF1L, MTRFR, MTX1, MUTYH, MVD, MVK, MXI1, MYG1, MYH10, MYL6B, MYLK-AS1, MYO5A, MZT1, NAGA, NAGLU, NAT14, NAT9, NAXE, NBPF10, NCAPH2,
NCBP1, NCBP2, NCOA7, NDOR1, NDP, NDUFA1, NDUFA13, NDUFA2, NDUFAF1, NDUFAF3, NDUFAF4, NDUFAF6, NDUFAF7, NDUFB4, NDUFS2, NDUFV3, NECAB3, NECAP1, NECTIN3, NEDD4, NEDD8, NEDD8-MDP1, NEK11, NEURL2, NFE2L3,
NFKBIB, NFKBIZ, NFRKB, NFS1, NFX1, NHLRC1, NIF3L1, NIN, NIPA1, NLN, NLRX1, NMB, NMI, NMRAL2P, NNT, NOC4L, NOL11, NOL3, NOL7, NOLC1, NOP16, NPAS2, NPAT, NPC1, NPC2,
NPHP3-AS1, NPM3, NPRL2, NPTN, NQO2, NR1H2, NR2C2, NR2F1-AS1, NSMCE2, NSMCE3, NSMF, NSUN3, NTAQ1, NTPCR, NUBP1, NUDT11, NUDT17, NUDT18, NUDT21, NUF2, NUFIP1, NUP107, NUP133, NUP155, NUP188,
NUP214, NVL, NXF1, NXPE3, NXT1, OAF, OASL, OAZ2, ODR4, OGFOD1, OGFOD3, ORC3, ORMDL1, ORMDL2, OSBPL7, OSCP1, OSTF1, OTX1, OXLD1, P4HB, PABIR1, PABIR2, PACRGL, PAFAH2, PALB2,
PAM, PAN2, PANK4, PARK7, PARP10, PARP16, PCBD2, PCDHB2, PCDHGB5, PCED1A, PCLO, PCMTD1, PCNT, PCOTH, PCSK5, PCYOX1, PDAP1, PDCD11, PDCL3, PDZK1, PEAK1, PELO, PEMT, PET100, PEX11A,
PEX11G, PEX12, PEX13, PEX26, PEX7, PFKFB3, PFKL, PGBD1, PGM2L1, PHAF1, PHAX, PHB2, PHETA1, PHF14, PHF5A, PHKA1, PHKB, PHOSPHO2, PHOSPHO2-KLHL23, PI4KA, PIAS4, PIBF1, PICK1, PIERCE2, PIF1,
PIGB, PIGK, PIGU, PIGV, PIK3CA, PIK3R2, PIN4, PIP4K2B, PITHD1, PITPNB, PKIA, PKN3, PKP3, PLA2R1, PLCD4, PLCH1, PLCXD1, PLD6, PLEKHH1, PLEKHM3, PLOD1, PLOD3, PLS1, PMM2, PMPCA,
PMS2, PMS2P4, PMS2P5, PNO1, PODNL1, POLA1, POLD3, POLDIP2, POLDIP3, POLE, POLE4, POLG, POLL, POLR1A, POLR1C, POLR1H, POLR2C, POLR2F, POLR2I, POLR2K, POLR2L, POLR3F, POLR3H, POLRMT, POM121C,
POMK, POMP, POP4, POP5, POU2F1, PPCS, PPME1, PPP1R21, PPP2R3B, PPP2R5B, PPP2R5D, PPP4R1, PPT1, PPWD1, PQBP1, PRDM10, PRDM10-DT, PRDX3, PRECSIT, PRELID2, PRELID3B, PREPL, PRICKLE2, PRKX, PRMT6,
PRMT7, PRORP, PRPF31, PRPF4, PRPF6, PRPSAP2, PRR13, PRR19, PRSS12, PRSS22, PSAT1, PSENEN, PSIP1, PSMA5, PSMA7, PSMB3, PSMC5, PSMD5, PSME3, PSMG3, PSRC1, PTAFR, PTBP1, PTCD2, PTCD3,
PTGR2, PTGR3, PTPDC1, PTPN23, PTPRD, PTRH1, PTRH2, PTRHD1, PUDP, PUM2, PUSL1, PWP1, PXT1, PYGL, PYGO2, QARS, QDPR, QPCTL, R3HDM1, RAB11FIP2, RAB1B, RAB24, RAB25, RAB27A, RAB29,
RAB2B, RAB9B, RABEPK, RABL6, RAD51, RAD51AP2, RAD54L, RALA, RALBP1, RALGAPB, RANBP10, RANBP2, RARS2, RASA1, RASA2, RASSF10, RASSF3, RASSF7, RASSF8, RAVER1, RBBP4, RBBP5, RBKS, RBM12B-AS1, RBM23,
RBM27, RBM34, RBM42, RBM7, RBMX2, RBP1, RCAN1, RCE1, RCOR1, RDH10, REEP3, RELA, RELB, RER1, RETSAT, REX1BD, RFC2, RFWD3, RFX1, RFX3, RFX5, RFX8, RGS14, RGS20, RHBDF1,
RIC8A, RIC8B, RILPL2, RIMOC1, RIN3, RIT1, RMDN3, RMI2, RND1, RNF113A, RNF121, RNF123, RNF139, RNF167, RNF181, RNF20, RNF207, RNF39, RNGTT, RNPC3, ROMO1, RPAP2, RPAP3, RPF2, RPL26,
RPL35, RPL35A, RPL39L, RPL7A, RPL7L1, RPN2, RPP40, RPS12, RPS25, RPS28, RPS6KA5, RPS6KB1, RPUSD4, RRP7BP, RSAD1, RSPH3, RSPH4A, RSPRY1, RSU1, RTL10, RTL8A, RTL8B, RTN3, RTTN, RUBCNL,
RUSC1-AS1, RUSF1, RWDD4, S100PBP, S1PR2, SAMD5, SAMM50, SAP130, SAP18, SAP30L, SASS6, SAV1, SCAMP2, SCAMP4, SCAND3, SCARA3, SCEL, SCFD1, SCFD2, SCNM1, SCYL2, SCYL3, SDF2, SDF2L1, SDHAF2,
SDR16C5, SEC22C, SEC23A, SEC24C, SENP2, SEPTIN6, SEPTIN7P2, SERPINA3, SETD4, SETD6, SETDB1, SFT2D1, SFTA1P, SFXN4, SGF29, SGK1, SGO1, SGTB, SH2B1, SH3BGR, SH3BP5L, SHKBP1, SHOC2, SHPRH, SHQ1,
SHROOM4, SIN3B, SIPA1L3, SIRAL1, SIRT1, SIRT2, SIRT4, SIRT5, SKA3, SKIC3, SKP2, SLBP, SLC12A2, SLC12A6, SLC12A9, SLC15A4, SLC16A13, SLC16A2, SLC18B1, SLC19A2, SLC20A2, SLC22A4, SLC25A12, SLC25A14, SLC25A25,
SLC25A32, SLC25A46, SLC25A5-AS1, SLC25A6, SLC26A6, SLC27A4, SLC2A6, SLC30A6, SLC35A4, SLC35B1, SLC35E2B, SLC38A10, SLC38A12, SLC38A6, SLC38A7, SLC38A9, SLC39A13, SLC39A6, SLC41A1, SLC66A1, SLC7A6OS, SLC8B1, SLC9A7, SLFN12L, SLIRP-OT1,
SLIT3, SLMO2-ATP5E, SLX4, SMAGP, SMARCAL1, SMARCE1, SMC3, SMDT1, SMIM11, SMIM26, SMIM7, SMNDC1, SNAPC2, SNAPC3, SNF8, SNORA13, SNORA50C, SNORD110, SNORD114-28, SNORD28, SNORD50B, SNORD55, SNORD58C, SNORD60, SNORD65,
SNORD76, SNORD83B, SNRNP200, SNRPD3, SNRPE, SNX12, SNX14, SNX21, SNX25, SP140L, SPA17, SPAG16, SPAG4, SPAG5, SPAG5-AS1, SPATA6, SPATA7, SPATS2, SPC24, SPCS1, SPG21, SPIDR, SPIN2B, SPINK6, SPMIP8,
SPSB3, SPTLC1, SRBD1, SRCAP, SRPK2, SRRD, SRRT, SRXN1, SS18L2, SSH2, SSMEM1, SSR2, ST3GAL6, STAG3L4, STAT6, STEAP1, STEAP2, STK11IP, STK4, STKLD1, STOML2, STPG2, STRADB, STRN, STT3A,
STT3B, STXBP4, SUCLA2, SUGP2, SULT1B1, SUMF2, SUPT3H, SUPT5H, SUPT6H, SURF2, SUV39H1, SYCE2, SYF2, SYNPO2, SYT1, SYVN1, TAB1, TAB2, TADA2A, TAF10, TAF12, TAF15, TAF1A, TAF2, TAF6L,
TAF7, TAF9B, TAOK1, TAPBPL, TARBP2, TARS2, TASP1, TBC1D22A, TBC1D4, TBC1D8, TBC1D8B, TBC1D9, TBCE, TCEANC, TCHP, TCIRG1, TDP2, TECPR1, TECPR2, TEFM, TEKT4P2, TELO2, TERF2, TFAM, THADA,
THAP10, THAP4, THAP5, THAP7, THAP8, THNSL1, THOC1, THOC5, THRB, TIGD7, TIMM44, TIMMDC1, TIMP1, TINF2, TK1, TLR3, TM4SF19, TM4SF19-DYNLT2B, TMA7, TMED2, TMED4, TMED8, TMEM126B, TMEM128, TMEM135,
TMEM138, TMEM161B, TMEM167A, TMEM192, TMEM203, TMEM205, TMEM209, TMEM250, TMEM267, TMEM39B, TMEM45A, TMEM53, TMEM67, TMEM68, TMPPE, TMSB15B, TMTC2, TMUB2, TMX2, TMX2-CTNND1, TNFAIP8, TNFRSF14, TOM1L2, TOMM22, TOMM40,
TOMM6, TOMM70, TOP3A, TOPBP1, TOR2A, TP53BP1, TPD52L2, TPP2, TRADD, TRAK2, TRAM1, TRAPPC11, TRAPPC14, TRAPPC2B, TRAPPC4, TRIM21, TRIM38, TRIM41, TRIM45, TRIM8, TRIP4, TRMT11, TRMT5, TRMT61A, TROAP,
TRPC4AP, TRPV1, TSEN15, TSG101, TSPAN13, TSPAN31, TST, TTBK2, TTC22, TTC23L, TTC28-AS1, TTC39B, TTC39C, TTC8, TTLL1, TTLL5, TUBA1B, TUBAL3, TUBB2A, TUBB4B, TUBE1, TUBG1, TUBGCP4, TUBGCP6, TUFM,
TWIST2, TWNK, TXLNB, TXN2, TXNIP, TYK2, U2SURP, UACA, UBA6, UBAP2L, UBE2D4, UBE2G2, UBE2I, UBE2R2, UBE2W, UBL5, UBL7, UBXN8, UCA1, UCKL1, UEVLD, UFSP2, UGGT2, ULBP2, ULK3,
UNC45A, UNC50, UNC93B1, UNK, UQCC3, UQCR10, UQCR11, URB1-DT, URGCP, UROD, USB1, USE1, USP15, USP2, USP21, USP28, USP34, USP4, USP45, USP51, USPL1, UTP15, VAV2, VDAC2, VIRMA,
VMA21, VMP1, VOPP1, VPS11, VPS13B, VPS16, VPS28, VPS35, VPS39, VPS4A, VPS4B, VWA3B, WASH2P, WASHC2C, WASHC4, WASHC5, WDFY3, WDPCP, WDR18, WDR3, WDR45, WDR48, WDR55, WDR5B, WDR73,
WDR75, WDR77, WDR89, WDR91, WDR93, WIPF2, WIPI2, WNK1, WNT5A, WSB2, WWC1, XAB2, XDH, XKR8, XPC, XRCC1, XRCC2, XRCC4, YIPF6, YJU2, YPEL2, YTHDC2, YTHDF3, ZBED3, ZBED5,
ZBED8L, ZBTB20, ZBTB3, ZBTB45, ZBTB49, ZBTB5, ZBTB7B, ZBTB8A, ZC3H13, ZC3H15, ZC3H3, ZCCHC17, ZDBF2, ZDHHC3, ZFAND2B, ZFP30, ZFP37, ZFP90, ZFYVE1, ZFYVE16, ZKSCAN3, ZKSCAN4, ZNF10, ZNF134, ZNF141,
ZNF142, ZNF143, ZNF16, ZNF180, ZNF182, ZNF213, ZNF219, ZNF230, ZNF248, ZNF260, ZNF263, ZNF271P, ZNF284, ZNF30, ZNF300, ZNF302, ZNF319, ZNF322, ZNF324B, ZNF333, ZNF346, ZNF354C, ZNF391, ZNF397, ZNF417,
ZNF426, ZNF432, ZNF438, ZNF451, ZNF471, ZNF474, ZNF48, ZNF486, ZNF487, ZNF488, ZNF510, ZNF513, ZNF544, ZNF546, ZNF547, ZNF566, ZNF571, ZNF572, ZNF573, ZNF574, ZNF582, ZNF584, ZNF585B, ZNF592, ZNF597,
ZNF608, ZNF614, ZNF615, ZNF619, ZNF620, ZNF621, ZNF623, ZNF629, ZNF639, ZNF641, ZNF684, ZNF687, ZNF691, ZNF696, ZNF70, ZNF717, ZNF74, ZNF740, ZNF747, ZNF75A, ZNF76, ZNF765, ZNF771, ZNF777, ZNF780B,
ZNF783, ZNF785, ZNF789, ZNF808, ZNF826P, ZNF837, ZNF839, ZNF84, ZNF879, ZNG1C, ZNG1E, ZNHIT1, ZRSR2, ZSCAN16, ZSCAN2, ZSCAN21, ZSCAN22, ZSCAN30, ZSCAN32, ZSCAN9, ZSWIM2, ZXDA, ZXDB, ZZZ3
